# non-syndromic X-linked intellectual disability 98

Organism: Mus musculus
Source: Rat Genome Database disease ontology annotations
Evidence codes: IAGP association of genotype and phenotype; ISO sequence orthology

A non-syndromic X-linked intellectual disability characterized by delayed psychomotor development, poor speech, behavioral abnormalities, poor overall growth, dysmorphic facial features, and often early-onset seizures, with males generally more severely affected than females that has material basis in heterozygous or hemizygous mutation in NEXMIF on chromosome Xq13.3.

Genes annotated directly (1):
- Nexmif (neurite extension and migration factor): IAGP from MouseDO; ISO from OMIM; ISO from ClinVar PMID:23615299

Identifier: DOID:0112044
Synonyms: MRX98; NEXMIF-RELATED CONDITION; XLID98; X-linked intellectual developmental disorder 98; X-LINKED INTELLECTUAL DISABILITY, CANTAGREL TYPE; X-linked mental retardation 98
Parent terms: is a non-syndromic X-linked intellectual disability; is a X-linked dominant disease
